miR-147b
Homo sapiens, TargetScan Human 7.2

Method: predicted from conserved seed matches in 3' UTRs; 8mer sites are usually the strongest, then 7mer-m8 and 7mer-A1

Predicted targets whose best site is 7mer-a1 (10):
B4GALT5 BDNF CPEB2 DIMT1 KMT2D MEF2A MID1IP1 PPTC7 RAP2B SYNGAP1

Predicted targets whose best site is 7mer-m8 (5):
CAPZB, CLCN6, SEPHS1, UBE2N, HIPK2

Predicted targets whose best site is 8mer (4):
C11orf87, CCDC9B, KCNA3, COXFA4
